microRNA set: 2',3'-cyclic GMP-AMP synthase activity (GO:0061501)
Species: Homo sapiens
Database: miEAA, GO Annotations indirect mature

microRNAs (39):
hsa-miR-5587-5p hsa-miR-548aj-5p hsa-miR-4716-5p hsa-miR-4534 hsa-miR-548aw hsa-miR-6801-5p hsa-miR-548x-5p hsa-miR-4683 hsa-miR-4653-3p hsa-miR-513b-5p hsa-miR-3173-3p hsa-miR-548ba hsa-miR-4786-5p hsa-miR-6888-5p hsa-miR-1277-5p hsa-miR-570-5p hsa-miR-4457 hsa-miR-411-5p hsa-miR-19a-3p hsa-miR-484 hsa-miR-4781-3p hsa-miR-1468-3p hsa-miR-624-3p hsa-miR-6832-5p hsa-miR-3155b
hsa-miR-6891-5p hsa-miR-8082 hsa-miR-6514-5p hsa-miR-548ag hsa-miR-19b-3p hsa-miR-4767 hsa-miR-125b-2-3p hsa-miR-548g-5p hsa-miR-197-3p hsa-miR-6502-3p hsa-miR-548ai hsa-miR-4428 hsa-miR-3155a hsa-miR-548f-5p
